Organism: Danio rerio
Source: ZFIN single-gene phenotypes, by affected structure or process
Aspect: zebrafish anatomy

Genes whose perturbation gives this phenotype (3):
- nf1a (neurofibromin 1a): (cell increased amount) nf1a<p301/p301>; zdf15Tg ZDB-PUB-160501-4
- vstm2lb (V-set and transmembrane domain containing 2 like b): (decreased distribution) AB + MO2-vstm2lb ZDB-PUB-220331-6
- utp25 (UTP25 small subunit processor component): (decreased distribution) utp25<hi429Tg/hi429Tg> (AB) ZDB-PUB-170307-1; (hypoplastic) utp25<hi429Tg/hi429Tg> (AB) ZDB-PUB-170307-1; (decreased distribution) utp25<hi429Tg/hi429Tg>; zdf15Tg (AB) ZDB-PUB-170307-1; 4 more

Phenotype: superior cervical ganglion
Trunk ganglion which is bilaterally paired and located at the anterior end of the sympathetic ganglion chain.
Identifier: ZFA:0001572
Synonyms: superior sympathetic cervical ganglion
Parent terms: is a trunk ganglion; part of sympathetic nervous system
